Organism: Homo sapiens
Source: ChEA3 tissue library, osteoblast
Content: genes co-expressed with the factor in samples of this tissue

Co-expressed genes (300):
TCF19, FANCA, DDIAS, ATAD2, SHCBP1, MCM4, RAD54L, KIFC1, PKMYT1, MCM10, BRCA1, CDCA5, WDHD1, STIL, E2F1, EXO1, CDK2, CDC25A, BLM, DNMT1, CENPO, DTL, DNAJC9, CHAF1B, NCAPG,
WDR76, MCM8, HAUS8, RBL1, ZWINT, RECQL4, CDC45, CDC7, CEP128, RRM1, FBXO5, EME1, MELK, RMI2, CIP2A, NAP1L4, POLQ, SSRP1, UHRF1, HNRNPD, CCNE2, TACC3, SKA1, FBXO43, RNPS1,
KIF18B, E2F2, ERCC6L, BUD13, ZWILCH, PLK4, KIF15, RAD18, E2F8, EZH2, ELAVL1, CHEK1, MTFR2, ORC1, USP1, ZNF367, FANCD2, TCOF1, RRM2, HAUS5, WDR62, INCENP, NCAPG2, KIF4A, CDCA8,
POLA1, CEP55, POLD3, HELLS, CCNA2, POLA2, TEDC2, PDXP, TIMELESS, MSH2, AUNIP, HNRNPA1, CLSPN, GINS1, SPDL1, MCM3, TRIP13, DPF1, LMNB2, DONSON, RAD51, HJURP, GTSE1, PRC1, NCAPD3,
MIS18A, CKAP2L, TYMS, TOMM40, SUPT16H, SRSF7, TMPO, DCLRE1B, KIF11, CDC6, BUB1B, SKA3, KIF22, POLD1, NASP, ATAD5, RFC3, HNRNPM, DNA2, CDCA4, DEPDC1B, FANCI, SMC4, SRSF2, KNTC1,
SPAG5, MCM7, NCAPH, LIN9, DSN1, FOXM1, LMNB1, CDCA7, MSH6, HNRNPAB, ASF1B, HNRNPL, CLN6, LIG1, PARP1, SLBP, BRIP1, FAM111B, ESPL1, SMC2, PSRC1, CDK1, H2AX, MASTL, KIF24,
POLE, FEN1, ZNF724, KREMEN2, SMC1A, RFWD3, PAICS, ANLN, TUBG1, AC004381.6, NUP62, NUP107, NUCLEOLIN, CSE1L, APOBEC3B, FIGNL1, GINS4, CCDC15, CCDC77, THOP1, EXOSC9, TDP1, H2AZ1, CCDC137, PAQR4,
HMGN2, SGO2, TICRR, NSD2, CENPK, MYBL2, TONSL, RACGAP1, KIF2C, NUSAP1, ALYREF, STMN1, TOPBP1, RBM8A, BUB1, PARP2, TTK, PRR11, ADISSP, KIF23, JPT1, CDKN2C, SAE1, TRA2B, TRAIP,
CENPU, MYO19, KIF20B, CCNF, C21orf58, SNRPA, KIF18A, TEDC1, PA2G4, ECT2, MCMBP, RCC1, SRSF1, DEK, CSTF2, DEPDC1, WDR5, DCAF15, HMGB1, SMPD4, RAD51AP1, PRIM1, NDC1, NCAPH2, TELO2,
KDM4D, TPX2, REEP4, PIMREG, KIF14, TUBA1C, MRM2, TTF1, SMC3, SASS6, MTBP, DBF4B, TUBB4B, GPRIN1, SEPHS1, TPM3, MAD2L2, NR2C2AP, CHTF18, TAF5, GSTCD, GINS3, TUBB, H2AZ2, POLR2D,
AURKB, HROB, NEMP1, RABL6, POLR2E, ERI1, PDAP1, TTF2, PAK1, H3-3B, DBF4, FANCG, MMS22L, DCPS, CKAP2, EFHD2, C19orf47, EIF5A, MCM6, HAUS2, SUMO3, DHFR, RAD54B, PTMA, XKR5,
MRTO4, SACK1D, ESCO2, ARL6IP6, MED22, DLGAP5, MGME1, PCBP1, MAD2L1, SLC25A10, SUV39H1, RBMX, NUP43, MCM5, PRPF31, TOE1, HASPIN, YWHAQ, UBE2C, EBNA1BP2, PTGES3, MDC1, RFC4, PRPF19, C5orf34

Transcription factor: TFDP1 (transcription factor Dp-1)
